Compound: PD008081
Species: Homo sapiens
Database: Probes & Drugs

Targets (5):
- MAPK11 (mitogen-activated protein kinase 11): biochemical pActivity 6.46; cellular pActivity 5.23
- MAPK12 (mitogen-activated protein kinase 12): biochemical pActivity 6.46; cellular pActivity 5.23
- MAPK13 (mitogen-activated protein kinase 13): biochemical pActivity 6.46; cellular pActivity 5.23
- MAPK14 (mitogen-activated protein kinase 14): biochemical pActivity 5.93; cellular pActivity 4.73
- MAPT (microtubule associated protein tau): biochemical pActivity 4.7
